Set: PMC6719800-NIHMS1538149-supplement-2.xlsx-G 2-PCPA DOWN GENES-GeneName
Species: Homo sapiens
Database: Enrichr library Rummagene signatures
Study: PMC6719800
Set type: gene sets mined from supplementary tables of open-access papers
Resource: https://rummagene.com/

Labelled down (528):
PIAS3, RBM24, MID2, MME, STAC, C3, FRMD4A, FMNL3, AP2M1, TRO, SPARC, BACE1, ACSS1, COL27A1, CDK18, TRIML2, CHSY1, C1R, TK1, ZFP36L2, GOLM1, TIMELESS, MYH15, MAGED1, ZNF711,
PCSK5, MMP19, COL5A2, PRKAB2, NKX3-1, L3MBTL3, ITGB5, DENND2B, ITM2C, GALNT10, TENM3, MAGED2, PTGFRN, MCAM, SDK2, TENT5A, CDK2, CILK1, FAXC, COL4A2, EFNB3, RTN2, FGF5, FN1, TWSG1,
FRMPD4, VOPP1, CDH24, TGM2, GBP3, TNFRSF1A, RHOBTB1, PID1, MEIS3, TMEM45A, GPR176, ANKRD33B, PHLDB1, LPIN2, SLC9A1, DLG4, GPRIN1, CASP7, IFT57, ADGRB2, FSD1, ASIC1, COL5A1, MAN1B1, AADAT,
COL4A1, MAML2, HTR7, LRP1, SMPD1, TNC, CDK6, PDE8A, ATP2B1, TRAM2, EFNB1, HYI, TAGLN2, DPYSL3, SPATA20, SLC16A9, FAM171B, MB21D2, BLVRB, XYLT2, NLGN2, BIRC5, TCF19, SLC39A1, DOCK10,
EFHD2, GLT8D2, NAV3, SEC24D, LRP3, SIDT2, ENDOD1, ITGA1, CIB2, NOD1, DSE, TYRO3, SULF2, IFI44, CLIP3, P3H2, NDST1, MAF, SLC39A7, SLC2A13, SLC8A1, GBP2, MX2, PTK7, IFIT3,
MAPK11, TP53I11, FSTL3, LAMA1, PDLIM7, PANX1, ANO4, MMP2, HYCC1, RIPOR1, NR2F2, ASL, FKBP14, RFLNB, FZD8, AXL, IFITM3, DCTN1, CKAP4, IGFBP4, GJC1, SULT1E1, TOX, APLN, PDE1C,
LAMC1, PTPRS, SYNPO, RBMS3, RABAC1, CA13, CD63, IL6ST, SLC27A3, IRS1, IMPDH1, TIMP1, DNM3, GALNT2, GLI3, SPOP, HSPG2, ADCY3, CFL2, ST6GALNAC6, MMP14, SLC35C1, RAD54L, TAP1, GRIA1,
SORL1, KRT222, RAB32, DNAJB4, MXD3, SERPINH1, DRAM1, COL12A1, ITGB1, DOK4, PDPN, MICAL1, MAP4K2, PCTP, PEG10, CMTM3, TENT5B, GASK1B, TNS1, GDPD5, PIGS, ADGRL2, GLT8D1, PGAP4, VEGFC,
ARHGEF40, GLIPR2, SLC2A6, S1PR1, ARID5B, CENPO, MTMR2, ANKRD40, ANKRD52, GPC6, TBKBP1, TBC1D1, CPED1, FABP3, ACVR1, MYLK, TUBA1C, ADCY9, SPHK1, SAMD9L, ELP5, AKT3, EHD3, TMEM98, ARSI,
SNX7, OAS3, LIPA, PRSS12, CDR2L, POFUT2, PPM1K, LAMB1, EML1, ANTXR1, TUBA1A, CNTNAP1, ZNF827, FBN2, FBXO2, TPST1, PLPPR2, MEX3A, PLA2G4A, PLOD3, SUGCT, LGALS1, COL6A1, H2AZ1, LYPD6,
COL8A1, SGCB, MLLT11, SCN2A, CYGB, COLGALT1, TCF7L1, NYAP1, RUSC1, NYNRIN, ARHGAP31, RPL22L1, GLI1, ITPRIPL1, CSF1, SDC3, MMP10, POSTN, ZNF618, SNX22, TXNDC15, CEP128, COL1A1, LPCAT3, GALNT14,
SMARCA1, PCDH18, PTGS2, RBMS1, CACNB1, CDC42EP2, GNL1, NT5DC2, L1CAM, PDE4DIP, P3H3, PRICKLE1, GNG11, ROBO1, TRPS1, CCDC80, LZTS1, CNPY4, SEC61A1, PSMD2, PNKD, EXTL3, ARHGAP33, SYNE1, XYLT1,
FLRT2, KDELR3, COL5A3, S1PR3, EVA1A, GOLIM4, GHR, NACAD, ENG, ERLIN1, KREMEN1, MEIS2, CHD3, ANKRD50, ARMCX2, ZNF703, WDR41, RTTN, TGFB1I1, CERCAM, TEAD2, GDF11, PLEKHO1, FAABTP, MAP7D1,
ZHX1, RASA3, HACD4, ITGAV, USP11, MYADM, BOC, SEMA6D, GLG1, RRAS, CLSPN, CDH11, KIRREL1, ARHGAP1, RAB27A, DCBLD1, TSPAN9, KLHL5, NAV1, FRMD6, CD83, ADAM23, PSMB9, LHFPL6, LRP4,
KIAA0513, FAM114A1, PAPSS2, KLF6, PRCP, MMP9, MAMDC2, POU2F2, PI4KB, GINS1, SIRT2, HYAL2, CPM, ATP6V1C2, NUAK1, MPDZ, DZIP1, POMGNT1, EFEMP2, RRBP1, MARVELD1, IFITM2, SCARA3, GPR161, JAG1,
PTX3, CREB3, IFI35, CCDC28B, SGK1, CAPN5, NXPE3, CPLANE1, XAF1, IGFBP6, DTX4, TMED9, ANXA6, ITGA4, WSB2, LARP6, SYT1, IL7R, PDE5A, NEFL, PPFIA3, PSRC1, MT2A, MEIS3P2, FAM219A,
CCN2, PALM2AKAP2, EXTL2, TGFB1, NID1, EXT2, NRG1, CCDC8, ITPRID2, TRIM3, MEIS3P1, NAV2, LDLRAD2, SLC4A4, OAS2, CYBRD1, MGLL, ILK, GNG2, APBB1, ADAMTS4, BMP1, DLC1, KLF10, TADA3,
SLC38A12, DSEL, SIRPA, APBA1, SLITRK5, COL1A2, RHOQ, GGH, LSS, SRPX, NRSN2, IFI30, LAPTM4A, TUBG2, SSR3, GBP1, CAV1, CENPT, NTN1, DSG2, CD1D, NFATC1, FSTL1, MATN3, TLR3,
CDK17, HIVEP3, ANKRD13A, ROBO2, PCSK7, PLOD1, CDC42EP4, ANGPTL2, HEPHL1, MAP1A, B2M, FHL1, SLIT3, GLCE, ARMCX4, SEMA5A, IKBKE, TSHZ2, CTSS, SV2A, PCBP4, MARCKS, SLC4A3, SCPEP1, MFAP5,
FBN1, CHST2, ETS1, PCDH7, TCTN2, DOCK1, ST3GAL4, STRIP2, SEMA7A, PLAGL1, PTPRK, PRSS23, TGFBI, ITGA5, SYNGR1, CCND3, TNF, NEDD9, POPDC1, PLA2G7, MPP1, VCAN, RBP1, C1S, OLFML3,
ADAMTS12, IL24, ADAM10, MAN1A1, ARSJ, IFITM1, RAB23, PYGO1, OBSL1, GALNT5, LUZP1, LEF1, TTC7A, TAPBP, CCDC71L, LRRC59, CSPG4, TUBA1B, ITM2A, PRKCA, ECE1, MT1X, CTNNAL1, SYNE3, THY1,
MX1, P4HA2, COL22A1
